# Taenia tecta, ventral part, layer 1

Organism: Mus musculus
Source: Enrichr library Allen Brain Atlas
Set type: genes expressed above or below the brain average in a brain structure
Resource: http://www.brain-map.org/

Up-regulated or higher (301):
Actl6a, Prap1, Tmprss11f, Igsf1, Cxcl10, Wnt5b, Tbc1d14, Cdh16, Gbp2, Fgfbp1, C19ORF24, Hes1, Sall1, C9ORF116, Abcc6, Tatdn3, Ticam1, Gen1, Fezf1, Bmp8a, Ube2g2, Prpsap1, Alox15, Mmp27, Gabrr1,
Trim40, Il5, Serpina12, Has1, Or1q1, Tfpi2, Clec1a, Bcl2a1a, Rhag, Or1b1, Mrm2, Slc25a21, Trat1, Fth1, Myo1g, Mxd1, Spata19, C1d, Tcf21, Chaf1b, Slc22a14, Abhd15, Tbc1d8b, Ca1, Zfyve26,
C3ORF18, Ccl24, Tmem181a, Has2, Susd5, Ubqln2, Gkn2, Vsig2, Pkdrej, Tcf15, Arl13a, Cxcl2, Tm7sf3, Pcdhb5, Rapgef6, Galnt4, Gabpa, Gnpda2, Plekha2, Rnf183, Pcdha2, Gprc5a, Ugt2a1, Snapc2, Tshr,
Slc12a1, Atad2, Slc13a2, Mettl5, Gabrr2, Fcer1g, Tmem40, Gdf15, Lsm12, Smndc1, Psma8, ZNF43, Btla, Ggcx, Pon3, Ccl5, Ap1m2, Gkn1, Gstm1, Gfer, Dnajb9, Setdb2, Tafa4, E4f1, Nr0b2,
Shc4, Nphs2, Siglec1, Hscb, Wnt2, C1ORF112, Ppara, Cacna2d4, Cd79a, Cox15, Btbd16, Nfkb1, Ccdc27, Cd300ld, TAS2R10, Rab39b, Cpne3, Slc6a13, Aqp8, Mb, Serpinb2, Znhit2, OR1L6, Sigirr, Spaca7,
Arhgef16, Ankrd1, Gjb4, Myocd, Emp1, Fastkd5, Pkp4, Guf1, Clec1b, OR7C1, Drd1, Pstpip1, Pik3c2a, Cd300c, Nemp2, Esyt3, Nr0b1, Spata22, Gstcd, Xpc, Tslp, Tmc1, Gdpd3, Rasa2, Zfp786,
Lypd3, Ormdl1, Il36a, Kel, Sim1, Prr15l, Agbl3, Myh7, Pck1, Slc5a11, Sit1, Efna4, Nfatc2ip, Lrrc63, Sh3tc1, Atpaf2, Pnpla5, Mrc1, Mtap, Slfnl1, Figla, Krt14, Vav1, Dpp4, Mctp1,
Zic5, Nr1h4, Dntt, Klrb1, Cdhr1, Snx4, Lgr6, Lama4, Prg3, Lipt1, C16ORF95, Or10a2, OR1I1, Prph2, Npc1l1, Asb15, Clec7a, Lypd4, Gpr65, Nr5a1, Irf1, Efhc2, Atr, Or10w1, Gng4,
Afm, Usp21, Asb7, Setbp1, Cd19, Baiap2l2, Cdk2, Rarb, LTO1, Nrtn, Gpr35, Rnase13, Kcng2, Dusp2, Fabp4, Derl3, Sap18, Sox17, Ms4a7, Pglyrp3, Alg14, Ms4a3, Fam3c, Ms4a8a, Hoxb4,
Inhba, Neurog2, Fgf23, Mmp21, KIAA0391, Itln1, Serpinb13, Tmprss3, Cradd, Entpd8, Marveld1, Vpreb3, Cldn7, Cngb3, Plac1, Dpys, Pot1a, Ly9, Alpk1, Lonrf3, STRA13, Fer1l5, Nlrp9b, Rab44, Pola1,
Aldh3a1, Slc13a1, Fzd10, Gtf2h1, Fbln2, Kbtbd12, Ankrd17, Ms4a2, Slc6a6, Ctnna3, Kif26a, Ldlrad3, Slc13a5, Dsc2, Galns, Irag2, Map2k2, Tnfaip2, Otx1, Lyzl1, Cyp1a1, Rad51c, Ftmt, LOC730159, Il1rl2,
Fgf8, Tmem161b, Or4k1, Csn2, Ism1, Cct6b, Prrt4, Ndst4, Map3k10, Acot4, Crb1, Lyzl4, C9ORF85, Tnfaip3, Ptprh, Hnf4g, Arpc1b, Rapsn, C11ORF70, Cpsf4l, Aph1a, Kank3, Eppin, Pi4k2b, Srd5a1,
Kctd19

Down-regulated or lower (300):
Rcbtb1, Pard3b, Zcchc2, Terf2ip, Pdcd2, Pcdh7, Guca2a, Satl1, Arpc5l, Tlr3, Zhx3, Eml3, Nat2, Pirb, Fam149a, Stk25, R3hdml, Tmem134, Itprid1, Tmem167, Triobp, Angptl6, Mme, Clasp1, Slc7a10,
Rnd2, Unc5cl, Pttg1, Mrpl22, Dab2, Ogg1, Sp1, Ubap1, Fzd7, Adipor2, Ofd1, Dgcr2, Taf1c, Hipk4, Pkp2, Cop1, Cdh20, Lamtor2, Prss36, Arap3, Arsk, Pram1, Fam167b, Ccdc7a, Rgs17,
Trim59, Txndc8, Dppa5a, Ate1, Nfic, Klrd1, Poglut1, Emb, Scg3, Cldn14, Dap3, Tprg1l, TCTE3, Slc11a1, Pnma5, Ndufs1, Septin4, Chchd7, Rimklb, Hgd, Mrps10, Alg2, Slc9a7, Timp4, Numa1,
Poli, Scel, Abcg8, Pofut1, A1bg, Bend6, Kcng4, Wscd1, Aen, Wdr89, Nudt17, Aifm2, Flywch2, Zfp326, Pola2, Wbp2, Akap12, Mtss2, Ankrd24, Actg2, Slc17a6, Styk1, Polr3k, P2rx4, Naa50,
Dennd1b, Anks1, Aspa, Fam107b, Phb1, Tmem11, Il12b, Rgs10, Apaf1, Ptchd3, Acox2, Ehmt2, B3gat3, Slc16a1, Ache, Unc119b, Pepd, Slc22a5, Otx2, RPS4Y1, Elovl2, Elovl1, Tcap, Dnajc12, Nars1,
Rit2, Sh2b2, Uncx, Itpr2, Apba1, Rab9b, Heatr5b, Hsd17b11, Tatdn2, Pnpla7, Msx2, Hal, Peg3, Nhlrc1, Nqo2, Tmc3, Pmel, Fnbp1, Gsto1, Sh2d3c, Ptpmt1, Il9r, Sftpd, Acly, Gpc5,
Spats2l, Fxyd7, Timm8b, Ephb2, Cytl1, Tspan2, Chst3, Pgp, Hmx3, Kcnj12, ZNF502, Hectd3, Pacs2, Atic, Htra2, Kctd18, Cuedc2, Slc24a1, Bcl2l14, Cript, Smc2, Cenpw, Mex3a, Glb1, Clic6,
Il20, Dtl, Dtx3l, Trim17, Map3k15, Pank4, Eid1, Tmem59, Doc2a, Ank1, Optn, Sncg, Fcrl1, Ccdc82, C1qtnf12, Inpp5d, Plcd1, ZNF773, Stag3, Gtf2ird1, Cfap57, Cd55, Spg7, Spa17, Gak,
Glt8d1, Cxcr6, Clcn6, Mrgprf, Slain1, Nudt5, Hmgcll1, Pkib, Nsg1, UTP14C, Agrp, Sord, Il10ra, Ephb1, Plekha8, Ndufb7, Kremen2, Vma12, Mrm1, Prrc2a, Pdilt, Chst8, Dcps, Cdh22, Tgm5,
Pnkd, Aldoc, Lepr, Trappc4, Slc10a6, Crebl2, Irx3, Fggy, Rbms3, Phf1, Ogdh, Rigi, Plcb4, Gpld1, Lrguk, Trim72, Nxt2, Il6st, Sfxn5, Zfp512, Pard6a, Fgfr3, Phldb1, Enpp2, Ugdh,
Hes6, SERHL2, Snx27, Hus1b, Arhgef40, Tmed1, Spata4, Ubfd1, Sfxn4, Nudt12, Maea, Septin9, Dmrta1, Alkbh2, Sele, Rtel1, Cdnf, C3ORF20, Naca, Rpgrip1l, Pgk1, Rere, Mylk3, Specc1, Tubb2b,
Eci2, Sacm1l, Srp19, Agtr2, Gss, Siae, Nrn1l, Galr2, Fam78a, Ifitm5, Atp1b2, Plcxd2, Klhdc10, Lsamp, Rdm1, KIAA1024L, Ltbp3, Mlx, Rps8, Pklr, Samd11, Pgm3, Kndc1, Selenom, Psd4
